Organism: Homo sapiens
Source: Harmonizome dataset DGIdb Drug Targets 2026
Set type: drug
Association: protein-drug associations by data aggregation and curation
Measurement: association by data aggregation

Genes (16):
- SPINK1 (serine peptidase inhibitor Kazal type 1)
- RFXAP (regulatory factor X associated protein)
- APOC3 (apolipoprotein C3)
- CCHCR1 (coiled-coil alpha-helical rod protein 1)
- APOA5 (apolipoprotein A5)
- IGHMBP2 (immunoglobulin mu DNA binding protein 2)
- DOK5 (docking protein 5)
- BMP7 (bone morphogenetic protein 7)
- CPT1A (carnitine palmitoyltransferase 1A)
- PNPLA3 (patatin like domain 3, 1-acylglycerol-3-phosphate O-acyltransferase)
- GATA3 (GATA binding protein 3)
- TPMT (thiopurine S-methyltransferase)
- HLA-DQA1 (major histocompatibility complex, class II, DQ alpha 1)
- HLA-DQB1 (major histocompatibility complex, class II, DQ beta 1)
- HLA-DRB1 (major histocompatibility complex, class II, DR beta 1)
- UGT1A1 (UDP glucuronosyltransferase family 1 member A1)

Gene list: PEGASPARGASE
Link: https://dgidb.org/results?searchType=drug&searchTerms=PEGASPARGASE
